Combined oxidative phosphorylation defect type 23 ORPHA:444013
Homo sapiens, Enrichr library Orphanet Augmented 2021

Set type: genes associated with a disease
Resource: http://www.orphadata.org/

Genes (101):
- ADM5 (adrenomedullin 5 (putative))
- ARMC6 (armadillo repeat containing 6)
- ATAD3A (ATPase family AAA domain containing 3A)
- ATAD3B (ATPase family AAA domain containing 3B)
- BCL2L12 (BCL2 like 12)
- BOP1 (BOP1 ribosomal biogenesis factor)
- C19orf48P (chromosome 19 open reading frame 48, pseudogene)
- C1orf35 (chromosome 1 open reading frame 35)
- CAD (carbamoyl-phosphate synthetase 2, aspartate transcarbamylase, and dihydroorotase)
- CCDC137 (coiled-coil domain containing 137)
- CDT1 (chromatin licensing and DNA replication factor 1)
- CHTF18 (chromosome transmission fidelity factor 18)
- CPSF4 (cleavage and polyadenylation specific factor 4)
- DAZAP1 (DAZ associated protein 1)
- DDX11 (DEAD/H-box helicase 11)
- DDX51 (DEAD-box helicase 51)
- DDX54 (DEAD-box helicase 54)
- DHX30 (DExH-box helicase 30)
- DHX37 (DEAH-box helicase 37)
- DTYMK (deoxythymidylate kinase)
- DUS1L (dihydrouridine synthase 1 like)
- DUS3L (dihydrouridine synthase 3 like)
- ENTR1 (endosome associated trafficking regulator 1)
- FASTKD4 (FASTK mitochondrial RNA regulator 4)
- FBL (fibrillarin rRNA 2'-O-methyltransferase)
- FBXL6 (F-box and leucine rich repeat protein 6)
- GNB1L (G protein subunit beta 1 like)
- GRWD1 (glutamate rich WD repeat containing 1)
- GTF3C5 (general transcription factor IIIC subunit 5)
- GTPBP3 (GTP binding protein 3, mitochondrial)
- HAUS5 (HAUS augmin like complex subunit 5)
- ILF3 (interleukin enhancer binding factor 3)
- INTS11 (integrator complex subunit 11)
- KIF22 (kinesin family member 22)
- KLHL17 (kelch like family member 17)
- KMT5C (lysine methyltransferase 5C)
- KRI1 (KRI1 homolog)
- LSM4 (LSM4 homolog, U6 small nuclear RNA and mRNA degradation associated)
- MBD3 (methyl-CpG binding domain protein 3)
- MCM7 (minichromosome maintenance complex component 7)
- MLST8 (MTOR associated protein MLST8)
- MRPL4 (mitochondrial ribosomal protein L4)
- MRPS2 (mitochondrial ribosomal protein S2)
- MYBBP1A (MYB binding protein 1a)
- NCLN (nicalin)
- NELFA (negative elongation factor complex member A)
- NOC2L (NOC2 like nucleolar associated transcriptional repressor)
- NOP2 (NOP2 nucleolar protein)
- NUBP2 (NUBP iron-sulfur cluster assembly factor 2, cytosolic)
- PELP1 (proline, glutamate and leucine rich protein 1)
- PFAS (phosphoribosylformylglycinamidine synthase)
- PGAM5 (PGAM family member 5, mitochondrial serine/threonine protein phosphatase)
- PIDD1 (p53-induced death domain protein 1)
- PKMYT1 (protein kinase, membrane associated tyrosine/threonine 1)
- PMPCA (peptidase, mitochondrial processing subunit alpha)
- POLD1 (DNA polymerase delta 1, catalytic subunit)
- POLE (DNA polymerase epsilon, catalytic subunit)
- POLRMT (RNA polymerase mitochondrial)
- PPAN (peter pan homolog)
- PPM1G (protein phosphatase, Mg2+/Mn2+ dependent 1G)
- PRMT1 (protein arginine methyltransferase 1)
- PRR22 (proline rich 22)
- PTBP1 (polypyrimidine tract binding protein 1)
- PUS1 (pseudouridine synthase 1)
- PUSL1 (pseudouridine synthase like 1)
- QPCTL (glutaminyl-peptide cyclotransferase like)
- RANGAP1 (Ran GTPase activating protein 1)
- RCCD1 (RCC1 domain containing 1)
- RECQL4 (RecQ like helicase 4)
- RHBDD3 (rhomboid domain containing 3)
- RNASEH2A (ribonuclease H2 subunit A)
- RNPS1 (RNA binding protein with serine rich domain 1)
- RPAP1 (RNA polymerase II associated protein 1)
- RPS2 (ribosomal protein S2)
- RPUSD1 (RNA pseudouridine synthase domain containing 1)
- RRP1 (ribosomal RNA processing 1)
- SMPD4 (sphingomyelin phosphodiesterase 4)
- SNRPA (small nuclear ribonucleoprotein polypeptide A)
- SRRT (serrate, RNA effector molecule)
- TBL3 (transducin beta like 3)
- TCF3 (transcription factor 3)
- TCOF1 (treacle ribosome biogenesis factor 1)
- TEDC1 (tubulin epsilon and delta complex 1)
- TEDC2 (tubulin epsilon and delta complex 2)
- THOP1 (thimet oligopeptidase 1)
- TIMELESS (timeless circadian regulator)
- TIMM44 (translocase of inner mitochondrial membrane 44)
- TMEM161A (transmembrane protein 161A)
- TMEM201 (transmembrane protein 201)
- TOMM40 (translocase of outer mitochondrial membrane 40)
- TONSL (tonsoku like, DNA repair protein)
- TRAP1 (TNF receptor associated protein 1)
- TRIM65 (tripartite motif containing 65)
- TRMT1 (tRNA methyltransferase 1)
- TTLL12 (tubulin tyrosine ligase like 12)
- UBE2S (ubiquitin conjugating enzyme E2 S)
- WDR4 (WDR4 tRNA N7-guanosine methyltransferase non-catalytic subunit)
- YDJC (YdjC chitooligosaccharide deacetylase homolog)
- ZMYND19 (zinc finger MYND-type containing 19)
- ZNF598 (zinc finger protein 598, E3 ubiquitin ligase)
- ZNF696 (zinc finger protein 696)
